Compound: GW567143X
Species: Homo sapiens
Database: Probes & Drugs

Targets (19):
- FLT3 (fms related receptor tyrosine kinase 3): inhibitor; biochemical pActivity 7.22
- HCK (HCK proto-oncogene, Src family tyrosine kinase): inhibitor; biochemical pActivity 7.16
- YES1 (YES proto-oncogene 1, Src family tyrosine kinase): inhibitor; biochemical pActivity 6.38
- AURKB (aurora kinase B): inhibitor; biochemical pActivity 5.93
- GAK (cyclin G associated kinase): inhibitor; biochemical pActivity 6.05
- FRK (fyn related Src family tyrosine kinase): inhibitor; biochemical pActivity 5.96
- EPHB6 (EPH receptor B6): inhibitor; biochemical pActivity 5.74
- SRC (SRC proto-oncogene, non-receptor tyrosine kinase): inhibitor; biochemical pActivity 6.33
- TNK2 (tyrosine kinase non receptor 2): inhibitor; biochemical pActivity 5.97
- RIPK2 (receptor interacting serine/threonine kinase 2): inhibitor; biochemical pActivity 7.11
- LYN (LYN proto-oncogene, Src family tyrosine kinase): inhibitor; biochemical pActivity 6.02
- ABL1 (ABL proto-oncogene 1, non-receptor tyrosine kinase): inhibitor; biochemical pActivity 6.2
- FYN (FYN proto-oncogene, Src family tyrosine kinase): inhibitor; biochemical pActivity 6.11
- EPHA1 (EPH receptor A1): inhibitor; biochemical pActivity 6.5
- PTK6 (protein tyrosine kinase 6): inhibitor; biochemical pActivity 7.14
- MAP3K20 (mitogen-activated protein kinase kinase kinase 20): inhibitor; biochemical pActivity 5.66
- MAP2K5 (mitogen-activated protein kinase kinase 5): inhibitor; biochemical pActivity 6.97
- RIPK3 (receptor interacting serine/threonine kinase 3): inhibitor; biochemical pActivity 6.02
- LCK (LCK proto-oncogene, Src family tyrosine kinase): inhibitor; biochemical pActivity 6.29
